SQLE (Homo sapiens): relations recorded in MSigDB transcription factor motif sets

SQLE has its expression controlled by MAF; MYOD1; TCF3.